Neurotransmitter uptake and metabolism In glial cells
Rattus norvegicus, Reactome, Enrichment Map gene sets

Identifier: R-RNO-112313.1
Note: members projected from human orthologs

Genes (4):
- Slc1a3 (solute carrier family 1 member 3)
- Slc1a2 (solute carrier family 1 member 2)
- Glul (glutamate-ammonia ligase)
- Slc38a1 (solute carrier family 38, member 1)
